Organism: Homo sapiens
Source: Harmonizome dataset HMDB Metabolites of Enzymes
Set type: metabolite
Association: protein-metabolite associations by manual literature curation
Measurement: association by literature curation

Genes (34):
- APOA1 (apolipoprotein A1)
- APOA4 (apolipoprotein A4)
- APOA5 (apolipoprotein A5)
- APOB (apolipoprotein B)
- APOC3 (apolipoprotein C3)
- APOE (apolipoprotein E)
- CD36 (CD36 molecule (CD36 blood group))
- CEL (carboxyl ester lipase)
- CES1 (carboxylesterase 1)
- CETP (cholesteryl ester transfer protein)
- CPT1A (carnitine palmitoyltransferase 1A)
- CPT1B (carnitine palmitoyltransferase 1B)
- CPT2 (carnitine palmitoyltransferase 2)
- DGAT1 (diacylglycerol O-acyltransferase 1)
- DGAT2 (diacylglycerol O-acyltransferase 2)
- LIPA (lipase A, lysosomal acid type)
- LIPC (lipase C, hepatic type)
- LIPE (lipase E, hormone sensitive type)
- LIPF (lipase F, gastric type)
- LIPG (lipase G, endothelial type)
- LPL (lipoprotein lipase)
- MGLL (monoglyceride lipase)
- MOGAT1 (monoacylglycerol O-acyltransferase 1)
- MOGAT2 (monoacylglycerol O-acyltransferase 2)
- MOGAT3 (monoacylglycerol O-acyltransferase 3)
- MTTP (microsomal triglyceride transfer protein)
- P4HB (prolyl 4-hydroxylase subunit beta)
- PLB1 (phospholipase B1)
- PNLIP (pancreatic lipase)
- PNLIPRP1 (pancreatic lipase related protein 1)
- PNLIPRP2 (pancreatic lipase related protein 2 (gene/pseudogene))
- PNPLA3 (patatin like domain 3, 1-acylglycerol-3-phosphate O-acyltransferase)
- PNPLA4 (patatin like domain 4, phospholipase and triacylglycerol lipase)
- SLC27A1 (solute carrier family 27 member 1)

Set: TG(20:4(5Z,8Z,11Z,14Z)/18:3(9Z,12Z,15Z)/22:2(13Z,16Z))
Link: http://www.hmdb.ca/metabolites/HMDB54266
